# selective IgG deficiency disease

Organism: Xenopus tropicalis
Source: Alliance of Genome Resources disease annotations
Evidence codes: IEA electronic annotation

A dysgammaglobulinemia that is characterized by isolated deficiency of an IgG subclass, normal total IgG levels, and subsequent increased susceptibility to recurrent infections, atopic disease, and autoimmune conditions.

Associated genes (1):
- ifng (interferon gamma): marker via orthology, IEA based on IFNG (Hsa)

Identifier: DOID:14176
Synonyms: IgG Deficiencies; IgG Deficiency; immunoglobin G subclass deficiency; selective deficiency of IgG; selective IgG Immunodeficiency; selective immunoglobulin G deficiency
Parent terms: is a dysgammaglobulinemia
